Organism: Canis lupus familiaris
Source: Gene Ontology annotations
Aspect: biological process
Evidence codes: IEA electronic annotation

Genes annotated directly (1):
- ACE2 (angiotensin converting enzyme 2): involved in, IEA

GO term: positive regulation of L-proline import across plasma membrane
Any process that activates or increases the frequency, rate or extent of L-proline import across plasma membrane.
Identifier: GO:1905737
Parent terms: is a positive regulation of proline import across plasma membrane; is a regulation of L-proline import across plasma membrane
Regulates: positively regulates L-proline import across plasma membrane
